ZNF330 (Homo sapiens): relations recorded in curated interaction databases

ZNF330 interacts with AATF (BioGRID) [PMID 34079125]; ADAMTSL4 (IntAct/BioGRID) [PMID 32296183]; AFF4 (BioGRID) [PMID 34079125]; ALKBH5 (BioGRID) [PMID 34079125]; ALYREF (BioGRID) [PMID 34079125]; ANKRD11 (BioGRID) [PMID 34079125]; ANLN (BioGRID) [PMID 34079125]; ANP32E (BioGRID) [PMID 34079125]; ARID2 (BioGRID) [PMID 34079125]; ARID3A (BioGRID) [PMID 34079125]; ARID3B (BioGRID) [PMID 34079125]; ARID4B (BioGRID) [PMID 34079125]; ATAD5 (BioGRID) [PMID 34079125]; ATP2A2 (BioGRID) [PMID 34079125]; BAZ1A (BioGRID) [PMID 34079125]; BAZ1B (BioGRID) [PMID 34079125]; BBX (BioGRID) [PMID 34079125]; BCORL1 (BioGRID) [PMID 34079125]; BEND3 (BioGRID) [PMID 34079125]; BLM (BioGRID) [PMID 34079125]; BMS1 (BioGRID) [PMID 34079125]; BRD1 (BioGRID) [PMID 34079125]; BRD2 (BioGRID) [PMID 34079125]; BRD3 (BioGRID) [PMID 34079125]; BRD7 (BioGRID) [PMID 34079125].
ZNF330 interacts with BRPF1 (BioGRID) [PMID 34079125]; BUD31 (BioGRID) [PMID 34079125]; BYSL (BioGRID) [PMID 34079125]; C1orf131 (BioGRID) [PMID 34079125]; CAND1 (BioGRID) [PMID 34079125]; CBX2 (BioGRID) [PMID 34079125]; CBX3 (BioGRID) [PMID 34079125]; CBX5 (BioGRID) [PMID 34079125]; CBX8 (BioGRID) [PMID 34079125]; CCDC137 (BioGRID) [PMID 34079125]; CCDC33 (BioGRID) [PMID 32296183]; CCDC71L (BioGRID) [PMID 34079125]; CCN3 (IntAct/BioGRID) [PMID 32296183]; CDC27 (BioGRID) [PMID 34079125]; CDC73 (BioGRID) [PMID 34079125]; CDCA2 (BioGRID) [PMID 34079125]; CDCA8 (BioGRID) [PMID 34079125]; CDK11A (BioGRID) [PMID 34079125]; CDK9 (BioGRID) [PMID 34079125]; CEBPZ (BioGRID) [PMID 34079125]; CENPC (BioGRID) [PMID 34079125]; CEPT1 (BioGRID) [PMID 34079125]; CFDP1 (BioGRID) [PMID 34079125]; CFP (IntAct/BioGRID) [PMID 32296183]; CHAF1A (BioGRID) [PMID 34079125].
ZNF330 interacts with CHAF1B (BioGRID) [PMID 34079125]; CHD1 (BioGRID) [PMID 34079125]; CHD3 (BioGRID) [PMID 34079125]; CHD7 (BioGRID) [PMID 34079125]; CHIC2 (IntAct/BioGRID) [PMID 32296183]; CHTOP (BioGRID) [PMID 34079125]; CIZ1 (BioGRID) [PMID 34079125]; CNNM3 (IntAct/BioGRID) [PMID 32296183]; COIL (BioGRID) [PMID 34079125]; CREB5 (IntAct/BioGRID) [PMID 32296183]; CTR9 (BioGRID) [PMID 34079125]; CUL3 (BioGRID) [PMID 35563538]; CUX1 (BioGRID) [PMID 34079125]; CWC27 (BioGRID) [PMID 34079125]; CWF19L2 (BioGRID) [PMID 34079125]; CYSRT1 (IntAct/BioGRID) [PMID 32296183]; DDX10 (BioGRID) [PMID 34079125]; DDX18 (BioGRID) [PMID 34079125]; DDX21 (BioGRID) [PMID 34079125]; DDX24 (BioGRID) [PMID 34079125]; DDX27 (BioGRID) [PMID 34079125]; DDX31 (BioGRID) [PMID 34079125]; DDX41 (BioGRID) [PMID 34079125]; DDX49 (BioGRID) [PMID 34079125]; DDX50 (BioGRID) [PMID 34079125].
ZNF330 interacts with DDX52 (BioGRID) [PMID 34079125]; DDX54 (BioGRID) [PMID 34079125]; DDX55 (BioGRID) [PMID 34079125]; DDX56 (BioGRID) [PMID 34079125]; DEK (BioGRID) [PMID 34079125]; DHX16 (BioGRID) [PMID 34079125]; DHX33 (BioGRID) [PMID 34079125]; DHX37 (BioGRID) [PMID 34079125]; DKC1 (BioGRID) [PMID 34079125]; DNAJC8 (BioGRID) [PMID 34079125]; DNMT1 (BioGRID) [PMID 34079125]; DNMT3A (BioGRID) [PMID 34079125]; DNTTIP2 (BioGRID) [PMID 34079125]; E2F6 (BioGRID) [PMID 34079125]; EBNA1BP2 (BioGRID) [PMID 34079125]; EHMT1 (BioGRID) [PMID 34079125]; ELF2 (BioGRID) [PMID 34079125]; ELOA (BioGRID) [PMID 34079125]; ESF1 (BioGRID) [PMID 34079125]; ESS2 (BioGRID) [PMID 34079125]; EXOSC10 (BioGRID) [PMID 34079125]; EXOSC9 (BioGRID) [PMID 34079125]; FAM169A (BioGRID) [PMID 34079125]; FAM50A (BioGRID) [PMID 34079125]; FANCI (BioGRID) [PMID 34079125].
ZNF330 interacts with FASTKD5 (BioGRID) [PMID 34079125]; FEN1 (BioGRID) [PMID 34079125]; FOXK1 (BioGRID) [PMID 34079125]; FOXK2 (BioGRID) [PMID 34079125]; FRG1 (BioGRID) [PMID 34079125]; FTSJ3 (BioGRID) [PMID 34079125]; GABPA (BioGRID) [PMID 34079125]; GATAD2A (BioGRID) [PMID 34079125]; GLYR1 (BioGRID) [PMID 34079125]; GNL2 (BioGRID) [PMID 34079125]; GNL3 (BioGRID) [PMID 34079125]; GNL3L (BioGRID) [PMID 34079125]; GPATCH4 (BioGRID) [PMID 34079125]; GPATCH8 (BioGRID) [PMID 34079125]; GTF2E1 (BioGRID) [PMID 34079125]; GTF2E2 (BioGRID) [PMID 34079125]; GTF2F1 (BioGRID) [PMID 34079125]; GTF2F2 (BioGRID) [PMID 34079125]; GTF3C1 (BioGRID) [PMID 34079125]; GTF3C3 (BioGRID) [PMID 34079125]; GTPBP4 (BioGRID) [PMID 34079125]; H1-10 (BioGRID) [PMID 34079125]; H2AZ1 (BioGRID) [PMID 34079125]; H2BC17 (BioGRID) [PMID 34079125]; H2BC18 (BioGRID) [PMID 34079125].
ZNF330 interacts with H4C1 (BioGRID) [PMID 34079125]; H4C11 (BioGRID) [PMID 34079125]; H4C12 (BioGRID) [PMID 34079125]; H4C13 (BioGRID) [PMID 34079125]; H4C14 (BioGRID) [PMID 34079125]; H4C15 (BioGRID) [PMID 34079125]; H4C16 (BioGRID) [PMID 34079125]; H4C2 (BioGRID) [PMID 34079125]; H4C3 (BioGRID) [PMID 34079125]; H4C4 (BioGRID) [PMID 34079125]; H4C5 (BioGRID) [PMID 34079125]; H4C6 (BioGRID) [PMID 34079125]; H4C8 (BioGRID) [PMID 34079125]; H4C9 (BioGRID) [PMID 34079125]; HEATR1 (BioGRID) [PMID 34079125]; HELLS (BioGRID) [PMID 34079125]; HLTF (BioGRID) [PMID 34079125]; HMG20A (BioGRID) [PMID 34079125]; HMGA1 (BioGRID) [PMID 34079125]; HMGB1 (BioGRID) [PMID 34079125]; HMGB3 (BioGRID) [PMID 34079125]; HMGXB4 (BioGRID) [PMID 34079125]; HNRNPC (BioGRID) [PMID 34079125]; HNRNPDL (BioGRID) [PMID 34079125]; HOXD13 (BioGRID) [PMID 34079125].
ZNF330 interacts with HP1BP3 (BioGRID) [PMID 34079125]; HSPA1A (BioGRID) [PMID 32687490]; HSPA1B (BioGRID) [PMID 32687490]; HSPA7 (BioGRID) [PMID 32687490]; IK (BioGRID) [PMID 34079125]; ILF3 (BioGRID) [PMID 34079125]; INCENP (BioGRID) [PMID 34079125]; IPO4 (BioGRID) [PMID 34079125]; IPO5 (BioGRID) [PMID 34079125]; IPO7 (BioGRID) [PMID 34079125]; IPO8 (BioGRID) [PMID 34079125]; IPO9 (BioGRID) [PMID 34079125]; IWS1 (BioGRID) [PMID 34079125]; KDM2A (BioGRID) [PMID 34079125]; KDM2B (BioGRID) [PMID 34079125]; KIF18B (BioGRID) [PMID 34079125]; KIF20A (BioGRID) [PMID 34079125]; KIF22 (BioGRID) [PMID 34079125]; KIF4A (BioGRID) [PMID 34079125]; KIFC1 (BioGRID) [PMID 34079125]; KIN (BioGRID) [PMID 34079125]; KLF15 (IntAct/BioGRID) [PMID 32296183]; KMT2A (BioGRID) [PMID 34079125]; KMT2B (BioGRID) [PMID 34079125]; KNOP1 (BioGRID) [PMID 34079125].
ZNF330 interacts with KPNA2 (BioGRID) [PMID 34079125]; KRI1 (BioGRID) [PMID 34079125]; KRTAP1-1 (IntAct/BioGRID) [PMID 32296183]; KRTAP1-3 (IntAct/BioGRID) [PMID 32296183]; KRTAP10-8 (IntAct/BioGRID) [PMID 32296183]; KRTAP13-3 (IntAct/BioGRID) [PMID 32296183]; KRTAP5-7 (IntAct/BioGRID) [PMID 32296183]; L3MBTL3 (BioGRID) [PMID 34079125]; LARP7 (BioGRID) [PMID 34079125]; LAS1L (BioGRID) [PMID 34079125]; LCOR (BioGRID) [PMID 34079125]; LEMD3 (BioGRID) [PMID 34079125]; LEO1 (BioGRID) [PMID 34079125]; LIG3 (BioGRID) [PMID 34079125]; LMNB1 (BioGRID) [PMID 34079125]; LRPPRC (BioGRID) [PMID 34079125]; LRRC41 (BioGRID) [PMID 34079125]; LYAR (BioGRID) [PMID 34079125]; MACROH2A1 (BioGRID) [PMID 34079125]; MAZ (BioGRID) [PMID 34079125]; MDFI (IntAct/BioGRID) [PMID 32296183]; MECP2 (BioGRID) [PMID 34079125]; MEOX2 (BioGRID) [PMID 32296183]; MFAP1 (BioGRID) [PMID 34079125]; MIDEAS (BioGRID) [PMID 34079125].
ZNF330 interacts with MLLT1 (BioGRID) [PMID 34079125]; MLLT6 (BioGRID) [PMID 34079125]; MORC2 (BioGRID) [PMID 34079125]; MPHOSPH8 (BioGRID) [PMID 34079125]; MSH3 (BioGRID) [PMID 34079125]; MSH6 (BioGRID) [PMID 34079125]; MSL1 (BioGRID) [PMID 34079125]; MTF2 (BioGRID) [PMID 34079125]; MYBBP1A (BioGRID) [PMID 34079125]; MYSM1 (BioGRID) [PMID 34079125]; NAP1L1 (BioGRID) [PMID 34079125]; NAP1L4 (BioGRID) [PMID 34079125]; NAT10 (BioGRID) [PMID 34079125]; NBPF19 (BioGRID) [PMID 32296183]; NCBP3 (BioGRID) [PMID 34079125]; NCL (BioGRID) [PMID 34079125]; NDUFB7 (IntAct/BioGRID) [PMID 32296183]; NEPRO (BioGRID) [PMID 34079125]; NFATC2IP (BioGRID) [PMID 34079125]; NIFK (BioGRID) [PMID 34079125]; NIPBL (BioGRID) [PMID 34079125]; NKRF (BioGRID) [PMID 34079125]; NOC2L (BioGRID) [PMID 34079125]; NOC3L (BioGRID) [PMID 34079125]; NOL10 (BioGRID) [PMID 34079125].
ZNF330 interacts with NOL11 (BioGRID) [PMID 34079125]; NOL8 (BioGRID) [PMID 34079125]; NOL9 (BioGRID) [PMID 34079125]; NOLC1 (BioGRID) [PMID 34079125]; NOP14 (BioGRID) [PMID 34079125]; NOP2 (BioGRID) [PMID 34079125]; NOP53 (BioGRID) [PMID 34079125]; NOP56 (BioGRID) [PMID 34079125]; NOP58 (BioGRID) [PMID 34079125]; NOTCH2NLA (BioGRID) [PMID 32296183]; NOTCH2NLC (IntAct) [PMID 32296183]; NPM1 (BioGRID) [PMID 34079125]; NR4A3 (IntAct/BioGRID) [PMID 32296183]; NSD1 (BioGRID) [PMID 34079125]; NSD2 (BioGRID) [PMID 34079125]; NSD3 (BioGRID) [PMID 34079125]; NUP188 (BioGRID) [PMID 34079125]; NUP205 (BioGRID) [PMID 34079125]; NUSAP1 (BioGRID) [PMID 34079125]; NVL (BioGRID) [PMID 34079125]; ORC2 (BioGRID) [PMID 34079125]; ORC3 (BioGRID) [PMID 34079125]; OTX1 (IntAct/BioGRID) [PMID 32296183]; PAF1 (BioGRID) [PMID 34079125]; PARN (BioGRID) [PMID 34079125].
ZNF330 interacts with PARP1 (BioGRID) [PMID 34079125]; PBRM1 (BioGRID) [PMID 34079125]; PBX4 (IntAct/BioGRID) [PMID 32296183]; PDCD11 (BioGRID) [PMID 34079125]; PDS5A (BioGRID) [PMID 34079125]; PDS5B (BioGRID) [PMID 34079125]; PES1 (BioGRID) [PMID 34079125]; PHF14 (BioGRID) [PMID 34079125]; PHF2 (BioGRID) [PMID 34079125]; PHF3 (BioGRID) [PMID 34079125]; PHF6 (BioGRID) [PMID 34079125]; PHF8 (BioGRID) [PMID 34079125]; PHIP (BioGRID) [PMID 34079125]; PIAS2 (BioGRID) [PMID 34079125]; PIAS4 (BioGRID) [PMID 34079125]; PICK1 (IntAct/BioGRID) [PMID 32296183]; PINX1 (BioGRID) [PMID 34079125]; POLDIP3 (BioGRID) [PMID 34079125]; POLE (BioGRID) [PMID 34079125]; POU2F1 (BioGRID) [PMID 34079125]; PPAN (BioGRID) [PMID 34079125]; PPIL2 (BioGRID) [PMID 34079125]; PPM1G (BioGRID) [PMID 34079125]; PRDM15 (BioGRID) [PMID 34079125]; PRP4K (BioGRID) [PMID 34079125].
ZNF330 interacts with PRPF31 (BioGRID) [PMID 34079125]; PRPF6 (BioGRID) [PMID 34079125]; PSIP1 (BioGRID) [PMID 34079125]; PTGES3 (BioGRID) [PMID 35831314]; PUM3 (BioGRID) [PMID 34079125]; PUS7 (BioGRID) [PMID 34079125]; RACGAP1 (BioGRID) [PMID 34079125]; RAD18 (BioGRID) [PMID 34079125]; RAD21 (BioGRID) [PMID 34079125]; RAD51AP1 (BioGRID) [PMID 34079125]; RAI1 (BioGRID) [PMID 34079125]; RAP1GAP (BioGRID) [PMID 33961781]; RARA (BioGRID) [PMID 34079125]; RBAK (IntAct/BioGRID) [PMID 32296183]; RBM19 (BioGRID) [PMID 34079125]; RBM28 (BioGRID) [PMID 34079125]; RBM34 (BioGRID) [PMID 34079125]; RBMX (BioGRID) [PMID 34079125]; RECQL5 (BioGRID) [PMID 34079125]; REXO4 (BioGRID) [PMID 34079125]; RFC1 (BioGRID) [PMID 34079125]; RFC2 (BioGRID) [PMID 34079125]; RFC5 (BioGRID) [PMID 34079125]; RIOK1 (BioGRID) [PMID 34079125]; RLF (BioGRID) [PMID 34079125].
ZNF330 interacts with RNF169 (BioGRID) [PMID 34079125]; RNF2 (BioGRID) [PMID 34079125]; RPL5 (BioGRID) [PMID 34079125]; RPL7A (BioGRID) [PMID 34079125]; RPP38 (BioGRID) [PMID 34079125]; RREB1 (BioGRID) [PMID 34079125]; RRP12 (BioGRID) [PMID 34079125]; RRP1B (BioGRID) [PMID 34079125]; RRP7A (BioGRID) [PMID 34079125]; RRS1 (BioGRID) [PMID 34079125]; RSBN1L (BioGRID) [PMID 34079125]; RSF1 (BioGRID) [PMID 34079125]; RSL1D1 (BioGRID) [PMID 34079125]; RSPO2 (IntAct/BioGRID) [PMID 32296183]; RSPO4 (IntAct/BioGRID) [PMID 32296183]; RTF1 (BioGRID) [PMID 34079125]; RWDD4 (IntAct/BioGRID) [PMID 28514442, 32296183, 33961781]; SALL1 (BioGRID) [PMID 34079125]; SARNP (BioGRID) [PMID 34079125]; SDAD1 (BioGRID) [PMID 34079125]; SEMG1 (BioGRID) [PMID 33961781]; SENP3 (BioGRID) [PMID 34079125]; SENP6 (BioGRID) [PMID 34079125]; SET (BioGRID) [PMID 34079125]; SHPRH (BioGRID) [PMID 34079125].
ZNF330 interacts with SIN3A (BioGRID) [PMID 34079125]; SLC4A1AP (BioGRID) [PMID 34079125]; SLU7 (BioGRID) [PMID 34079125]; SLX9 (BioGRID) [PMID 34079125]; SMARCA1 (BioGRID) [PMID 34079125]; SMARCA4 (BioGRID) [PMID 34079125]; SMARCA5 (BioGRID) [PMID 34079125]; SMARCAD1 (BioGRID) [PMID 34079125]; SMARCC1 (BioGRID) [PMID 34079125]; SMARCC2 (BioGRID) [PMID 34079125]; SMCHD1 (BioGRID) [PMID 34079125]; SMNDC1 (BioGRID) [PMID 34079125]; SPATA3 (BioGRID) [PMID 32296183]; SPRY1 (IntAct/BioGRID) [PMID 32296183]; SPTY2D1 (BioGRID) [PMID 34079125]; SRBD1 (BioGRID) [PMID 34079125]; SRFBP1 (BioGRID) [PMID 34079125]; SRPK1 (BioGRID) [PMID 34079125]; SRPK2 (BioGRID) [PMID 34079125]; SSB (BioGRID) [PMID 34079125]; SSH3 (IntAct/BioGRID) [PMID 27880917]; SSRP1 (BioGRID) [PMID 34079125]; STAG2 (BioGRID) [PMID 34079125]; STAU1 (BioGRID) [PMID 36232890]; STK16 (IntAct/BioGRID) [PMID 32296183].
ZNF330 interacts with STT3A (BioGRID) [PMID 34079125]; STX19 (IntAct/BioGRID) [PMID 32296183]; SUB1 (BioGRID) [PMID 34079125]; SUFU (IntAct/BioGRID) [PMID 32296183]; SUPT16H (BioGRID) [PMID 34079125]; SUPT5H (BioGRID) [PMID 34079125]; SUPT6H (BioGRID) [PMID 34079125]; SURF6 (BioGRID) [PMID 34079125]; SUZ12 (BioGRID) [PMID 34079125]; TAF1 (BioGRID) [PMID 34079125]; TAF3 (BioGRID) [PMID 34079125]; TCF20 (BioGRID) [PMID 34079125]; TCL1B (IntAct/BioGRID) [PMID 32296183]; TENT4B (BioGRID) [PMID 34079125]; TEX10 (BioGRID) [PMID 34079125]; TKT (BioGRID) [PMID 34079125]; TLE5 (IntAct/BioGRID) [PMID 32296183]; TNPO1 (BioGRID) [PMID 34079125]; TOP1 (BioGRID) [PMID 34079125]; TOP2A (BioGRID) [PMID 34079125]; TOP2B (BioGRID) [PMID 34079125]; TOPBP1 (BioGRID) [PMID 34079125]; TRIM24 (BioGRID) [PMID 34079125]; TRIM42 (IntAct/BioGRID) [PMID 32296183]; TRIP12 (BioGRID) [PMID 34079125].
ZNF330 interacts with TRMT6 (BioGRID) [PMID 34079125]; TSR1 (BioGRID) [PMID 34079125]; UBE2O (BioGRID) [PMID 34079125, 34921745]; UBTF (BioGRID) [PMID 34079125]; UHRF1 (BioGRID) [PMID 34079125]; URB1 (BioGRID) [PMID 34079125]; URB2 (BioGRID) [PMID 34079125]; USP36 (BioGRID) [PMID 34079125]; USP48 (BioGRID) [PMID 34079125]; UTP14A (BioGRID) [PMID 34079125]; UTP20 (BioGRID) [PMID 34079125]; UTP3 (BioGRID) [PMID 34079125]; VIRMA (BioGRID) [PMID 34079125]; VRK1 (BioGRID) [PMID 34079125]; WBP11 (BioGRID) [PMID 34079125]; WDR36 (BioGRID) [PMID 34079125]; WDR43 (BioGRID) [PMID 34079125]; WIZ (BioGRID) [PMID 34079125]; XPC (BioGRID) [PMID 34079125]; XPO1 (BioGRID) [PMID 26673895, 34079125]; XPO5 (BioGRID) [PMID 34079125]; XPO7 (BioGRID) [PMID 34079125]; XRCC1 (BioGRID) [PMID 34079125]; XRCC6 (BioGRID) [PMID 34079125]; XRN2 (BioGRID) [PMID 34079125].
ZNF330 interacts with YTHDC1 (BioGRID) [PMID 34079125]; YY1 (BioGRID) [PMID 34079125]; ZBTB10 (BioGRID) [PMID 34079125]; ZBTB11 (BioGRID) [PMID 34079125]; ZBTB21 (BioGRID) [PMID 34079125]; ZBTB42 (IntAct/BioGRID) [PMID 32296183]; ZBTB9 (BioGRID) [PMID 34079125]; ZC3H18 (BioGRID) [PMID 34079125]; ZFC3H1 (BioGRID) [PMID 34079125]; ZFP82 (BioGRID) [PMID 34079125]; ZFP91 (BioGRID) [PMID 34079125]; ZKSCAN4 (BioGRID) [PMID 34079125]; ZMAT2 (BioGRID) [PMID 34079125]; ZMYM3 (BioGRID) [PMID 34079125]; ZMYND8 (BioGRID) [PMID 34079125]; ZNF106 (BioGRID) [PMID 34079125]; ZNF136 (BioGRID) [PMID 34079125]; ZNF148 (BioGRID) [PMID 34079125]; ZNF23 (IntAct/BioGRID) [PMID 32296183]; ZNF24 (BioGRID) [PMID 34079125]; ZNF250 (IntAct/BioGRID) [PMID 32296183]; ZNF280C (BioGRID) [PMID 34079125]; ZNF281 (BioGRID) [PMID 34079125]; ZNF292 (BioGRID) [PMID 34079125]; ZNF362 (BioGRID) [PMID 34079125].
ZNF330 interacts with ZNF384 (BioGRID) [PMID 34079125]; ZNF408 (BIND/IntAct/BioGRID/HPRD) [PMID 15231747, 32296183]; ZNF420 (BioGRID) [PMID 34079125]; ZNF426 (IntAct/BioGRID) [PMID 32296183]; ZNF440 (IntAct/BioGRID) [PMID 32296183]; ZNF460 (IntAct/BioGRID) [PMID 32296183]; ZNF512 (BioGRID) [PMID 34079125]; ZNF512B (BioGRID) [PMID 34079125]; ZNF536 (BioGRID) [PMID 34079125]; ZNF547 (IntAct/BioGRID) [PMID 32296183]; ZNF587 (IntAct/BioGRID) [PMID 32296183]; ZNF592 (BioGRID) [PMID 34079125]; ZNF622 (BioGRID) [PMID 34079125]; ZNF629 (BioGRID) [PMID 34079125]; ZNF644 (BioGRID) [PMID 34079125]; ZNF655 (IntAct/BioGRID) [PMID 32296183]; ZNF664 (IntAct/BioGRID) [PMID 32296183]; ZNF669 (IntAct/BioGRID) [PMID 32296183]; ZNF683 (IntAct/BioGRID) [PMID 32296183]; ZNF688 (IntAct/BioGRID) [PMID 32296183]; ZNF711 (BioGRID) [PMID 34079125]; ZNF764 (IntAct/BioGRID) [PMID 32296183]; ZNF768 (IntAct/BioGRID) [PMID 32296183]; ZNF785 (BioGRID) [PMID 32296183]; ZNF8 (BioGRID) [PMID 34079125].
ZNF330 interacts with ZNF837 (IntAct/BioGRID) [PMID 32296183]; ZRANB2 (BioGRID) [PMID 34079125]; ZSCAN21 (BioGRID) [PMID 34079125].